# ACCUCUC

Organism: Homo sapiens
Source: miEAA, miRBase Seed family mature

microRNAs (1):
hsa-miR-6800-3p
